Organism: Mus musculus
Source: Gene Ontology annotations
Aspect: biological process
Evidence codes: IC inferred by curator; IEA electronic annotation; IGI genetic interaction; IMP mutant phenotype; IPI physical interaction; ISO sequence orthology; ISS sequence or structural similarity

Genes annotated directly (13):
- Cd27 (CD27 antigen): acts upstream of or within, IPI with Traf2 PMID:9692890
- Tnfsf4 (tumor necrosis factor (ligand) superfamily, member 4): involved in, IC (occurs in memory T cell) PMID:11567634
- Ccl5 (C-C motif chemokine ligand 5): involved in, ISS; IEA; ISO
- Il7r (interleukin 7 receptor): acts upstream of or within, IMP PMID:9215624
- Rag1 (recombination activating 1): acts upstream of or within, IGI with Slc46a2 PMID:18684012
- Pnp (purine-nucleoside phosphorylase): acts upstream of or within, IMP (negatively regulates T cell apoptotic process) PMID:10859343
- Sval2 (seminal vesicle antigen-like 2): involved in, ISO
- Slc46a2 (solute carrier family 46, member 2): acts upstream of or within, IGI with Rag1 PMID:18684012
- Ido1 (indoleamine 2,3-dioxygenase 1): acts upstream of or within, IMP PMID:18077788
- Dock8 (dedicator of cytokinesis 8): acts upstream of or within, IMP PMID:21969276
- Pip (prolactin induced protein): involved in, ISO
- Serpinb9 (serine (or cysteine) peptidase inhibitor, clade B, member 9): acts upstream of or within, IMP PMID:16618603
- Prkcq (protein kinase C, theta): involved in, ISS; IEA; ISO

Further genes annotated to more specific terms (15):
- Ada (adenosine deaminase)
- Jak3 (Janus kinase 3)
- Fadd (Fas associated via death domain)
- Hif1a (hypoxia inducible factor 1, alpha subunit)
- Tnfrsf4 (tumor necrosis factor receptor superfamily, member 4)
- Tsc22d3 (TSC22 domain family, member 3)
- St3gal1 (ST3 beta-galactoside alpha-2,3-sialyltransferase 1)
- Bmp4 (bone morphogenetic protein 4)
- Gpam (glycerol-3-phosphate acyltransferase, mitochondrial)
- Efna1 (ephrin A1)
- Rorc (RAR-related orphan receptor gamma)
- Vhl (von Hippel-Lindau tumor suppressor)
- Arg2 (arginase type II)
- Blm (Bloom syndrome, RecQ like helicase)
- Ptcra (pre T cell antigen receptor alpha)

GO term: negative regulation of T cell apoptotic process
Any process that stops, prevents, or reduces the frequency, rate or extent of T cell death by apoptotic process.
Identifier: GO:0070233
Synonyms: down regulation of T cell apoptosis; down-regulation of T cell apoptosis; downregulation of T cell apoptosis; negative regulation of programmed cell death of T cells by apoptosis; negative regulation of T lymphocyte apoptosis; negative regulation of T-cell apoptosis
Parent terms: is a negative regulation of lymphocyte apoptotic process; is a regulation of T cell apoptotic process
Regulates: negatively regulates T cell apoptotic process
Child terms with annotated genes: negative regulation of activation-induced cell death of T cells (5); negative regulation of thymocyte apoptotic process (10); negative regulation of activated CD8-positive, alpha-beta T cell apoptotic process (2)
